isomerase activity
Danio rerio, Gene Ontology annotations

Catalysis of the geometric or structural changes within one molecule. Isomerase is the systematic name for any enzyme of EC class 5.

Identifier: GO:0016853
Parent terms: is a catalytic activity
Child terms with annotated genes: racemase and epimerase activity (8); cis-trans isomerase activity (20); intramolecular oxidoreductase activity (25); intramolecular transferase activity (11); macromolecular conformation isomerase activity (202)
Aspect: molecular function
Evidence codes: IEA electronic annotation

Genes annotated directly: enables, IEA (17):
ranbp2, ppil4, fkbp4, gpia, ppiaa, fkbp10a, ppic, nktr, renbp, fkbp7, ppifb, fkbp16, fkbp15a, fkbp5, fkbp15b, fuom, gpib

Further genes annotated to more specific terms (249):
abcc4, aipl1, aqr, ascc3, blm, brip1, cenpe, cftr, chd1l, chd8, chtf18, creld1b, cwc27, ddx10, ddx11, ddx17, ddx20, ddx21, ddx23, ddx24, ddx31, ddx39aa, ddx39b, ddx3xa, ddx3xb,
ddx4, ddx41, ddx42, ddx43, ddx46, ddx5, ddx51, ddx52, ddx55, ddx6, ddx61, dhx15, dhx29, dhx30, dhx32a, dhx32b, dhx33, dhx34, dhx35, dhx36, dhx37, dhx40, dhx57, dhx58, dhx8,
dhx9, dkc1, dna2, dnah1, dnah10, dnah12, dnah2, dnah3, dnah5, dnah5l, dnah6, dnah7, dnah9, dnah9l, dnhd1, dsela, dync2h1, echs1, eci1, eci2, ehhadh, eif4a2, eif4a3, ercc3, fahd2a,
fancm, fbh1, fign, fignl2, g3bp1, gale, glceb, gne, helb, helq, helz, helz2a, helz2b, helz2c, hfm1, hyi, idi1, ighmbp2, katna1, katnal1, katnal2, kif11, kif13a, kif13ba, kif13bb,
kif14, kif15, kif16ba, kif16bb, kif17, kif19, kif1aa, kif1ab, kif1b, kif1ca, kif20a, kif20ba, kif20bb, kif21a, kif21b, kif22, kif23, kif25, kif26aa, kif26ab, kif26ba, kif26bb, kif28, kif2a, kif2c,
kif3a, kif3b, kif3ca, kif3cb, kif5aa, kif5ab, kif5ba, kif5bb, kif5c, kif6, kif7, kif9, kifc1, kifc3, kifl, mcm2, mcm3, mcm8, mcm9, mov10a, mov10b.1, mov10b.2, mov10l1, mri1, myh11a,
myh11b, myh7, myh7ba, myh7bb, myh7l, myh9a, myha, myhb, myhz1.1, myhz1.1l, myhz1.2, myhz1.3, myl1, myo1ca, myo1d, myo1f, myo1g, myo1ha, myo3a, myo5ab, myo5b, myo5c, myo6a, myo6b, myo9aa,
myo9ab, myo9b, myo9bl, naxe, p4hb, pdia2, pdia3, pdia8, pgam1b, pgm5, pif1, pin4, pmm1, polq, psmc3, psmc4, ptges, ptgis, ptpa, pus1, pus7l, pusl1, qsox1, recql, recql4,
recql5, rpe65a, rpe65b, rpe65c, rpusd1, rpusd2, rpusd4, rtel1, ruvbl1, ruvbl2, setx, si:cabz01066312.1, si:ch211-257p13.3, si:ch73-375g18.1, si:dkey-233k19.3, si:dkey-26i13.8, si:dkey-29j8.3, skic2, smarcal1, snrnp200, spast, stard9, supv3l1, tbxas1, tdrd12,
tdrd9, tmx1, tmx3a, tmx3b, top1b, top1mt, top2a, top2b, top3a, top3b, tpi1a, tpi1b, trub2, twnk, txndc5, upf1, wrn, xrcc5, xrcc6, yjefn3, ythdc2, zgc:153867, zgc:173742, znfx1
